QRSL1
Homo sapiens, miEAA, NPInter mature

microRNAs (9):
- hsa-miR-143-3p
- hsa-miR-298
- hsa-miR-3173-3p
- hsa-miR-493-3p
- hsa-miR-545-3p
- hsa-miR-579-3p
- hsa-miR-599
- hsa-miR-618
- hsa-miR-769-3p
